GOBP_REGULATION_OF_BLOOD_PRESSURE
Homo sapiens, MSigDB 2026.2.Hs, GO biological process

regulation of blood pressure

Exact source: GO:0008217

Members (159):
ABAT, ACE, ACE2, ACSM3, ACVRL1, ADAMTS16, ADIPOQ, ADM, ADM2, ADM5, ADORA1, ADRA1A, ADRA2B, ADRB1, ADRB2, ADRB3, AGT, AGTR1, AGTR2, AGTRAP, ANPEP, APLN, ATP2B1, ATP6AP2, AVP,
AVPR1A, AVPR1B, AVPR2, BDKRB1, BMPR2, BRS3, CALCA, CARTPT, CHGA, CMA1, COL1A2, CORIN, CPA3, CTSG, CTSZ, CYBA, CYP11B1, CYP11B2, CYP4F2, DDAH1, DLL1, DRD2, DRD3, DRD5, ECE1,
EDN1, EDN2, EDN3, EDNRA, EDNRB, EMILIN1, EMILIN2, ENG, ENPEP, ERAP1, ERAP2, F2R, F2RL1, FFAR3, GCGR, GCH1, GJA5, GLP1R, GNA11, GNA12, GNA13, GNB3, GPR37L1, GSK3A, HSD11B2,
ID2, KCNK3, KCNQ1, KL, KLK1, KLK2, KLK3, LEP, LNPEP, LRP5, MC3R, MIR17, MIR199A1, MIR27B, MME, MRGPRD, MYH6, NMU, NOS1, NOS2, NOS3, NOX1, NPFF, NPPA, NPPB,
NPR1, NPR2, NPR3, NPY, NR2F2, NTSR1, OR51E2, OXT, P2RX1, P2RX4, PCSK5, PDE1C, PIEZO2, PLCB3, POMC, POSTN, PPARA, PPARG, PRCP, PREP, PTGS1, PTGS2, PTPN1, QRFP, RAMP2,
RARRES2, RASL10B, REN, RENBP, RNLS, SCNN1A, SCNN1B, SCNN1D, SCNN1G, SCPEP1, SERPINF2, SGK1, SLC2A5, SMAD3, SNX5, SOD1, SOD2, SPX, TAC1, TAC3, TAC4, TACR1, TACR3, TBXA2R, TNF,
TNNI3, TPM1, UCN, UTS2, UTS2B, UTS2R, VEGFC, WNK1, WNK4
